hsa-miR-1537-3p
Homo sapiens, DIANA-TarBase v9

Targets supported by HITS-CLIP (10):
DSP, EPB41L1, EVL, GNAQ, MARF1, NR3C1, PTPN11, SETD2, SLC7A14, TOP2B
